# ACVR1 (activin A receptor type 1)

Organism: Homo sapiens
Source: KEA3, BioGRID 2021 library
Content: binding partners from BioGRID

Interacting proteins (47):
- ACVR1 (activin A receptor type 1)
- ACVR1B (activin A receptor type 1B)
- ACVR2A (activin A receptor type 2A)
- ACVRL1 (activin A receptor like type 1)
- ARV1 (ARV1 fatty acid homeostasis modulator)
- ATM (ATM serine/threonine kinase)
- BAMBI (BMP and activin membrane bound inhibitor)
- BMP6 (bone morphogenetic protein 6)
- BMP7 (bone morphogenetic protein 7)
- BMPR1A (bone morphogenetic protein receptor type 1A)
- BMPR2 (bone morphogenetic protein receptor type 2)
- CD320 (CD320 molecule)
- CIT (citron rho-interacting serine/threonine kinase)
- CKM (creatine kinase, M-type)
- CRIPTO (cripto, EGF-CFC family member)
- ENG (endoglin)
- FBXO7 (F-box protein 7)
- FKBP1A (FKBP prolyl isomerase 1A)
- FNTA (farnesyltransferase, CAAX box, subunit alpha)
- GDF2 (growth differentiation factor 2)
- GDF5 (growth differentiation factor 5)
- GRAMD1A (GRAM domain containing 1A)
- IGSF1 (immunoglobulin superfamily member 1)
- INHBA (inhibin subunit beta A)
- LRRIQ1 (leucine rich repeats and IQ motif containing 1)
- MED16 (mediator complex subunit 16)
- MRAP2 (melanocortin 2 receptor accessory protein 2)
- OTUB1 (OTU deubiquitinase, ubiquitin aldehyde binding 1)
- PEG10 (paternally expressed 10)
- PIK3CG (phosphatidylinositol-4,5-bisphosphate 3-kinase catalytic subunit gamma)
- PSMD14 (proteasome 26S subunit, non-ATPase 14)
- RGMB (repulsive guidance molecule BMP co-receptor b)
- RNF149 (ring finger protein 149)
- RNF4 (ring finger protein 4)
- SMAD1 (SMAD family member 1)
- SMAD5 (SMAD family member 5)
- SMAD6 (SMAD family member 6)
- SMAD7 (SMAD family member 7)
- SMURF1 (SMAD specific E3 ubiquitin protein ligase 1)
- STIP1 (stress induced phosphoprotein 1)
- STUB1 (STIP1 homology and U-box containing protein 1)
- TGFBR2 (transforming growth factor beta receptor 2)
- TGFBRAP1 (transforming growth factor beta receptor associated protein 1)
- TNFRSF10A (TNF receptor superfamily member 10a)
- TSC22D1 (TSC22 domain family member 1)
- USP15 (ubiquitin specific peptidase 15)
- VIRMA (vir like m6A methyltransferase associated)
